POU5F1 (POU class 5 homeobox 1) (part 2 of 5)
Homo sapiens, UniBind robust binding sites

Method: ChIP-seq peaks with a well-placed motif match, within 1000 bases of a transcription start site; from most of the collection's experiments

Genes with a site, most supported first, continued:
TMSB4X, LINC02154, EIF2S3, UBA1, AMER1, AL356317.2, NONO, CDX4, LOC124905233, NXF4, MTND2P2, COL4A5, COL4A6, FIRRE, LINC02931, AURKAIP1, ATAD3A, CDK11B, FO704657.1, MMEL1, MMEL1-AS1, CEP104, DFFB, RNF207, ENSG00000226944,
NOL9, TAS1R1, DNAJC11, ENO1, ENO1-AS1, H6PD, SLC25A33, CENPS, CENPS-CORT, AL139424.1, MFN2, AL096840.2, AADACL3, KAZN, ENSG00000186301, CROCCP2, LOC107985101, LOC105376805, PADI2, ENSG00000158747, MICOS10, MICOS10-DT, ENSG00000270136, HP1BP3, USP48,
ZNF436, ZNF436-AS1, AUNIP, AL033528.2, PAFAH2, FAM76A, AL020997.5, PPP1R8, ENSG00000286433, RPA2, SNHG3, SNORA73A, YTHDF2, TMEM200B, MARCKSL1, S100PBP, YARS1, ZNF362, ZSCAN20, SFPQ, THRAP3, UTP11, AL354702.2, EXO5, ENSG00000238287,
NFYC, HIVEP3, ERMAP, ZNF691-DT, C1orf210, CDC20, CDC20-DT, SLC6A9, RNU5F-1, RNU5E-6P, EIF2B3, LRRC41, UQCRH, BEND5, ELAVL4, ENSG00000230604, NRDC, ZFYVE9, SCP2, CZIB, CZIB-DT, NDC1, ENSG00000236888, ENSG00000290013, TM2D1,
DOCK7, DOCK7-DT, RPL19P3, DEPDC1-AS2, MIGA1, RNA5SP21, NEXN, NEXN-AS1, RN7SKP247, LINC01361, TTLL7, SAMD13, CTBS, ENSG00000284882, DDAH1, AC092807.2, AC092807.3, CCN1, CLCA4-AS1, LOC105378831, HS2ST1, SELENOF, RNA5SP52, KYAT3, RBMXL1,
LRRC8B, AL596214.1, RPL5, ENSG00000229052, BCAR3, MIR760, AL049796.1, PTBP2, DPYD, PLPPR4, DBT, ENSG00000230287, CDC14A, EEIG2, CELSR2, PSRC1, KCNA3, LRIF1, AL360270.3, CEPT1, DRAM2, CIMAP3, LINC01750, CTTNBP2NL, LINC01762,
PHGDH, RNVU1-15, PIAS3, PEX11B, GNRHR2, LIX1L-AS1, RBM8A, ENSG00000280778, ENSG00000289565, TXNIP, LOC124904613, LOC124904634, BCL9, RNVU1-3, BOLA1, ENSG00000285184, SLC39A1, AL358472.4, UBE2Q1, KHDC4, RAB25, PMF1, PMF1-BGLAP, MIR9-1HG, AL590666.3,
CRABP2, NTRK1, CADM3, F11R, ENSG00000232879, NDUFS2, NUF2, LOC127814295, RXRG, CD247, BLZF1, NME7, NTMT2, PRRX1, ENSG00000231424, PRRC2C, METTL13, ZBTB37, GAS5, RC3H1, RC3H1-DT, COP1, RASAL2, ENSG00000273062, TOR1AIP2,
NPL, TSEN15, TPR, ODR4, BRINP3, ASPM, MIR181B1, MIR181A1, NR5A2, KIF14, TMEM9, PHLDA3, ENSG00000235121, ENSG00000228288, AC098934.4, KLHL12, LINC01353, ENSG00000288925, ENSG00000229652, SNRPE, GOLT1A, LEMD1-AS1, CD55, SLC30A1, DTL,
INTS7, AC092803.2, ENSG00000228067, ATF3, TATDN3, AL606537.1, EPRS1, MTARC2, FAM177B, LOC101927143, ENSG00000221406, LBR, ENAH, LOC102723834, H3-3A, ENSG00000272562, LINC01703, LIN9, CTSBP1, CDC42BPA, GUK1, LINC02815, RN7SKP276, TAF5L, COG2,
C1orf198, ENSG00000223393, ENSG00000229595, SPRTN, EXOC8, NTPCR, LNCATV, ARID4B, GGPS1, TBCE, B3GALNT2, LGALS8-AS1, ENSG00000224727, AKT3, LINC02774, ZBTB18, DRC8, KIF26B-AS1, SMYD3, AHCTF1, ZNF669, ENSG00000286747, SH3BP5L, MIR3124, WDR37,
ADARB2, ENSG00000288755, TASOR2, ITIH5, TAF3, GATA3-AS1, AL354916.1, CELF2, SEC61A2, MIR548AK, OPTN, CCDC3, ENSG00000289266, FAM107B, DCLRE1C, ITGA8, ARL5B, ENSG00000289188, MPP7, ENSG00000282996, LOC124902403, MAP3K8, LOC105376478, AL590068.1, AL359546.1,
ENSG00000237797, CUL2, ZNF248, ENSG00000236514, ZNF25, ZNF25-DT, BMS1, ENSG00000254929, IPMK, ENSG00000233643, ARID5B, MACROH2A2, LOC105378355, NUDT13, DNAJC9, DNAJC9-AS1, ENSG00000288559, SEC24C, LOC124902453, VCL, AC013286.1, ZMIZ1-AS1, WAPL, WAPL-DT, CFL1P1,
PANK1, KIF20B, AL157400.3, FRA10AC1, PDLIM1, CCNJ, NDUFB8, ENSG00000255339, OGA, KCNIP2-AS1, NOLC1, ACTR1A, NT5C2, NEURL1, SFR1, SMC3, ENSG00000233547, CASP7, ABLIM1, EIF3A, ENSG00000289126, ENSG00000282413, ATE1, ENSG00000226864, ADGRA1,
VENTX, SIRT3, PSMD13, TALDO1, AP2A2, ENSG00000230080, CDKN1C, MMP26, TPP1, SYT9-AS1, EIF3F, COX6CP5, LMO1, LOC124902827, LOC101928008, AC011092.3, SBF2, LYVE1, EIF4G2, LOC101928053, MIR8070, USP47, LDHA, E2F8, SLC17A6,
SLC17A6-DT, LOC124902847, HIPK3, LOC101929918, ABTB2, FJX1, MIR670, C11orf96, ALX4, TSPAN18, ENSG00000254427, LINC02716, ATG13, HARBI1, CSTPP1, MADD, FNBP4, YPEL4, CLP1, SELENOH, ENSG00000254732, CTNND1, LPXN, ZFP91, GLYATL1,
FAM111A, CCDC86, INCENP, AP002793.1, GNG3, BSCL2, TAF6L, AP001160.2, SLC3A2, AP001453.2, PRDX5, TRMT112, LINC02723, LINC02724, MAJIN, POLA2, ENSG00000285816, AP000944.6, ENSG00000289259, TALAM1, SART1, BRMS1, B4GAT1, B4GAT1-DT, RBM4,
SYT12, AIP, ENSG00000239559, IGHMBP2, MRPL21, CLPB, LOC105369376, ARAP1, STARD10, FAM168A, RAB6A, AP002770.1, P4HA3, P4HA3-AS1, EMSY, EMSY-DT, TSKU-AS1, KCTD14, LOC124902723, NDUFC2, NDUFC2-KCTD14, USP35, KCTD21, PCF11, CCDC90B,
ENSG00000255234, ENSG00000254699, HIKESHI, FZD4, FZD4-DT, FUT4, MAML2, MMP10, CASP1, LOC101928535, GUCY1A2, ENSG00000254702, EXPH5, DIXDC1, ZW10, FXYD6, SCN2B, MPZL2, ENSG00000280032, ATP5MG, AP001267.1, ENSG00000285827, ARCN1, VPS11, LOC124902769,
RNF26, USP2-AS1, ENSG00000289553, AP001360.3, ENSG00000271022, MIR100HG, HSPA8, AP000926.2, SLC5A4P1, AP000866.6, HYLS1, DDX25, PUS3, AP001893.3, DCPS, TIRAP-AS1, ENSG00000255220, ENSG00000224700, ADIPOR2, ITFG2, ITFG2-AS1, ENSG00000258325, TSPAN9, PRMT8, THCAT155,
LINC02443, CD9, TAPBPL, LRRC23, ATN1, C12orf57, RNU7-1, U47924.2, C1S, PEX5, GDF3, RPS20P29, SLC2A3, RPS20P28, ZNF705A, MAGOHB, GPRC5A, H4C16, ARHGDIB, MGST1, LDHB, ENSG00000285854, KCNJ8, SOX5-AS1, PTHLH,
ERGIC2, CAPRIN2, LINC00941, AC010198.1, TSPAN11, DDX11, DDX11-AS1, LINC02387, ENSG00000257237, GXYLT1, PLEKHA8P1, ANO6, ARID2, ENSG00000289229, SCAF11, ENSG00000289046, SLC38A2, KMT2D, COX14, AC074032.1, ATG101, KRT18, ENSG00000257808, ATP5MC2, BLOC1S1,
ENSG00000258311, PYM1, DGKA, CDK2, PMEL, RAB5B, RPL41, MYL6, MYL6B-AS1, SMARCC2, AC073896.4, NABP2, RBMS2, NAB2, LRP1, R3HDM2, R3HDM2-DT, TSFM, LRIG3, USP15, MIR6125, RXYLT1, LLPH, LLPH-DT, TMBIM4,
ENSG00000228144, CAND1, AC008033.3, ENSG00000256917, PRANCR, TRHDE, ENSG00000257839, MYF6, TMTC2, ALX1, RLIG1, KITLG, AC010201.3, CRADD, CEP83, CEP83-DT, ENSG00000258357, RNU4-41P, ACTR6, ENSG00000257489, GOLGA2P5, NUP37, PARPBP, PAH, UQCC6,
GLT8D2, NFYB, TXNRD1-AS1, CASC18, MTERF2, ENSG00000257129, ALKBH2, GLTP, AC007834.1, ATP2A2, ENSG00000289311, PPTC7, PPP1CC, VHRT, SH2B3, MIR1302-1, RFC5, WSB2, TAOK3, SUDS3, LOC124903031, RNU4-2, COQ5, ANAPC5, VPS33A,
ENSG00000256861, ENSG00000280120, SNRNP35, GTF2H3, EIF2B1, LINC02393, RIMBP2, AC073912.2, ANKLE2, ZNF605, LOC124903064, ZNF26, ZNF891, ZNF10, ENSG00000256825, ST6GALNAC4P1, GJB6, CRYL1, LATS2, SPATA13, ENSG00000273167, LOC105370122, RPL21, ENSG00000234772, ENSG00000275294,
RNY1P1, GTF3A, ENSG00000261485, B3GLCT, BRCA2, ZAR1L, N4BP2L1, NBEA, SPART-AS1, ALG5, SUGT1P3, KBTBD7, AKAP11, NUFIP1, GTF2F2, MED4, LPAR6, CAB39L, TRIM13, KCNRG, ENSG00000176124, DLEU2, ENSG00000275559, ENSG00000276089, AL157817.1,
INTS6-AS1, WDFY2, DIAPH3, KLF12, UCHL3, ENSG00000261553, ENSG00000178734, MYCBP2, LOC127898562, EDNRB, RBM26, RBM26-AS1, AL158064.1, SLITRK1, SLITRK5, MIR17HG, DNAJC3, DNAJC3-DT, AL161896.1, TM9SF2, ENSG00000280734, AL137139.2, FGF14, FGF14-IT1, FGF14-AS2,
ERCC5, EFNB2, AL442128.2, TUBGCP3, LINC00552, CHAMP1, PIP4P1, ENSG00000259060, ANG, METTL17, NDRG2, SUPT16H, LOC107984643, CHD8, TRAV29DV5, TRAJ47, TRAJ7, OXA1L, OXA1L-DT, MMP14, HAUS4, MIR4707, AJUBA, ENSG00000258457, ENSG00000259132,
C14orf119, SLC7A8, RNF212B, NGDN, LINC01551, LINC02282, G2E3, BAZ1A-AS1, ENSG00000151327, LINC00609, MBIP, AL132857.1, SLC25A21, SLC25A21-AS1, AL049870.3, FKBP3, FANCM, NEMF, RN7SL3, ATL1, TMX1, LOC124900346, ENSG00000258537, GNG2, PTGER2,
ENSG00000289424, FERMT2, AL352979.4, MIR4308, WDHD1, OTX2-AS1, TIMM9, KIAA0586, JKAMP, L3HYPDH, RTN1, SIX1, MNAT1, AL161756.1, MTHFD1, RPL7AP5, CCDC177, SUSD6, SRSF5, TMEM183AP4, ZFYVE1, PSEN1, ACOT2, AC005225.2, VRTN,
YLPM1, MLH3, FOS, CIPC, ENSG00000259164, NRXN3, CEP128, TSHR, GTF2A1, GTF2A1-AS1, STON2, AL049775.2, AL049775.3, GALC, ENSG00000287663, DGLUCY, PPP4R3A, FBLN5, GOLGA5, UBR7, GON7, GSC, ENSG00000285205, ENSG00000258615, LINC02299,
CCDC85C, AL160313.1, BRF1, TEDC1, AC090983.1, MIR4715, EMC4, NOP10, NUTM1, GOLGA8A, ENSG00000259280, LINC01852, THBS1, BMF, RAD51, RAD51-AS1, NDUFAF1, MAPKBP1, ZNF106, TTBK2, TMEM62, MFAP1, ENSG00000259595, SHF, AC051619.7,
ENSG00000259342, LOC105370802, DUT, DUT-AS1, EID1, RNA5SP394, SCG3, TMOD3, ENSG00000259556, RSL24D1, AC018926.1, TPM1, LACTB, HERC1, AC013553.4, ZWILCH, RPL4, ENSG00000259347, KIF23, KIF23-AS1, UBL7, UBL7-DT, CLK3, AC100835.1, RPP25,
SIN3A, IMP3, AC105020.6, HMG20A, PEAK1, ACSBG1, IREB2, ZFAND6, MEX3B, BNC1, LINC01586, POLG, POLG-DT, ZNF710-AS1, U7, BLM, CRTC3-AS1, HDDC3, AC106028.2, AC106028.4, ENSG00000289200, CHD2, ENSG00000258476, ENSG00000289464, AC022523.1,
LYSMD4, FAM234A, RPL23AP5, SSTR5, AC092117.1, NAA60, ENSG00000263212, LINC01569, TFAP4, CDIP1, USP7-AS1, HAPSTR1, RNU6-633P, AC009121.4, TXNDC11, AC003009.1, MRTFB, AC009152.3, TMC5, GDE1, CCP110, VPS35L, KNOP1, IQCK, LOC107984888,
CRYM, UBFD1, EARS2, LINC01567, KDM8, KIF22, PAGR1, ZNF747, ZNF747-DT, ENSG00000261459, ZNF689, ENSG00000289491, ORAI3, ENSG00000261487, SETD1A, AC135048.3, STX4, ZNF668, ZNF646, AC026471.4, DNAJA2, DNAJA2-DT, AC007610.2, SALL1, LOC105371256,
ENSG00000260057, AC007342.5, AKTIP, IRX3, AC106738.1, OGFOD1, NUDT21, KATNB1, GINS3, AC009118.2, CENPT, AC126773.3, HAS3, TAT-AS1, AC009097.4, ENSG00000260664, TMEM170A, ENSG00000261717, WWOX, MAF, DYNLRB2, ENSG00000259867, KIAA0513, GSE1, ZCCHC14,
ZCCHC14-DT, ENSG00000260443, BANP, ZNF778, ZNF778-DT, ENSG00000287351, ANKRD11, FANCA, TUBB3, AC092143.2, METTL16, AC027796.1, P2RX5, P2RX5-TAX1BP3, PELP1, PELP1-DT, RN7SL784P, RNF167, SLC25A11, C1QBP, RPL7AP64, EIF5A, CHRNB1, EIF4A1, ENSG00000264772,
MPDU1, MPDU1-AS1, SOX15, DNAH2, ENSG00000288748, ENSG00000288929, CYB5D1, NAA38, PER1, MYH10, CFAP52, STX8, AC005304.3, HS3ST3B1, PIGL, UBB, FLCN, ENSG00000264187, ENSG00000273948, ENSG00000274836, LLGL1, MFAP4, AC004448.1, TMEM11-DT, NATD1,
PYY2, TMEM97, POLDIP2, VMA12, ENSG00000258924, RAB34, ERAL1, FAM222B, SEZ6, SSH2, AC011840.3, ENSG00000279431, ATAD5, RPS17P3, RNF135, ENSG00000278860, LOC105371749, HNF1B, CWC25, MIR4727, AC006441.4, PLXDC1, ERBB2, ORMDL3, LRRC3C,
AC090844.2, MED24, SMARCE1, KRTAP3-2, RAB5C, ENSG00000267261, COASY, DHX8, MPP2, FAM215A, TMEM101, HDAC5, TMUB2, ASB16-AS1, SLC25A39, LOC124904009, GPATCH8, MEIOC, DBF4B, NMT1, DCAKD, GOSR2, ENSG00000261886, ENSG00000262633, PNPO,
ENSG00000234494, CDK5RAP3, NFE2L1, NFE2L1-DT, HOXB3, MIR10A, CALCOCO2, AC091180.4, SPOP, PDK2, H1-9P, LRRC59, AC005920.1, AC005920.3, MBTD1, UTP18, TOM1L1, COX11, STXBP4, MSI2, MSI2-AS1, MRPS23, MTMR4, CLTC, AC091271.1,
TUBD1, RPS6KB1, ENSG00000280852, LOC100996660, AC025048.7, LINC02875, INTS2, DCAF7, ENSG00000288894, POLG2, ENSG00000270870, HELZ, ENSG00000266473, AMZ2, AC005332.4, ARSG, MIR635, WIPI1, SOX9, SOX9-AS1, ENSG00000288605, RPL38, NAT9, SLC38A12, CDR2L,
MRPL58, SLC25A19, CASKIN2, TSEN54, RECQL5, SAP30BP, WBP2, RNF157, PRPSAP1, PRCD, LOC105274304, CBX8, AC100791.2, LMTK1, PVALEF, CCDC137, CBX3P2, ENSG00000289061, ENSG00000263627, GNAL, AFG3L2, RNMT, MIMS1, RBBP8, AC090912.1,
MIR4741, SLC35D4, OSBPL1A, AC012588.1, DTNA, MAPRE2, ZSCAN30, ZNF271P, AC011815.1, CELF4, LOC124904288, C18orf32, AC100778.3, MIR1539, DCC, AC016383.1, ENSG00000267325, TXNL1, WDR7, FECH, AC105105.1, ENSG00000224367, CDH20, PHLPP1, CYB5A,
ZNF516, ZNF516-DT, ADNP2, BSG, ENSG00000267751, POLRMT, DOT1L, LINC01775, TLE6, NCLN, SHD, AC011498.1, SAFB2, SAFB, RPL36, EVI5L, AC022146.2, CD320, ADAMTS10, ZNF699, DNMT1, KEAP1, ILF3, ILF3-DT, LDLR,
SWSAP1, AC024575.1, WDR83OS, ENSG00000269590, DHPS, ENSG00000285589, SYCE2, TRMT1, C19orf53, AC008686.1, PKN1, TECR, DNAJB1, MIR639, HACL2, EPS15L1, NR2F6, ABHD8, GTPBP3, CCDC124, GDF15, ENSG00000213999, ZNF43, ZNF724, LINC01224,
LINC00662, LINC02987, ENSG00000289187, ANKRD27, RGS9BP, IGFLR1, SDHAF1, CAPNS1, ZNF146, ZNF565, ZNF585B, YIF1B, SIRT2, NFKBIB, ENSG00000269172, ZNF780A, AC005614.1, ENSG00000269749, SERTAD1, AC010271.2, RABAC1, DEDD2, ZNF526, PAFAH1B3, PRR19,
MEGF8, ZNF283, ZNF45, ENSG00000267173, ZNF285, TOMM40, ENSG00000267282, ENSG00000267348, TRAPPC6A, BLOC1S3, QPCTL, SNRPD2, ENSG00000269151, CALM3, PPP5D1P, AP2S1, NPAS1, SAE1, SLC8A2, SELENOW, AC011466.1, CARD8, CARD8-AS1, RPL18, DHDH,
BAX, AC026803.2, GYS1, RUVBL2, DKKL1, RPS11, PRRG2, NOSIP, PRR12, BCL2L12, IRF3, RNU6-841P, PNKP, ENSG00000269179, C19orf48P, ZNF577, ZNF649-AS1, PPP2R1A, ZNF845, CNOT3, ENSG00000224579, LENG8, LENG8-AS1, LENG9, PPP1R12C,
ZSCAN5A-AS1, ZNF582, ZNF582-DT, ZNF671, ZNF606-AS1, ERVK3-1, RPS5, MIR4754, ZNF446, AC012313.7, SH3YL1, ACP1, LOC105373346, ENSG00000232057, EIPR1, AC010729.2, MIR7158, MBOAT2, SLC66A3, AC106875.2, MIR3681HG, NBAS, GACAT3, KCNS3, POMC,
KIF3C, DPYSL5, KHK, NRBP1, IFT172, LOC105374378, FOSL2, SPDYA, AC097724.1, SPAST, TTC27, LOC100271832, RASGRP3, ARHGEF33, LOC375196, LINC01913, LRPPRC, ENSG00000288707, PREPL, CAMKMT, ENSG00000276048, PRKCE, EPCAM, ENSG00000234690, FBXO11,
LOC100506235, FOXN2, LOC105374593, AC009975.2, ENSG00000289065, REL, REL-DT, PUS10, PEX13, XPO1, LOC107985767, ENSG00000289855, FAM161A, ENSG00000289247, UGP2, ENSG00000289943, ACTR2, ENSG00000273763, LOC105369167, MEIS1, MEIS1-AS2, ENSG00000289533, PNO1, DNAAF10, CNRIP1,
GMCL1, TEX261, LOC105374796, ENSG00000258881, NAGK, AC007881.3, CCT7, DGUOK, MTHFD2, AC073263.2, M1AP, AC079896.1, ENSG00000290085, KCMF1, CAPG, GGCX, VAMP8, RNF181, ENSG00000288858, RNU2-63P, LOC105374852, RPIA, EIF2AK3, ZNF892, ENSG00000289370,
RNA5SP101, COX5B, LINC02611, TXNDC9, EIF5B, ENSG00000256637, POU3F3, AC018730.1, MRPS9-AS1, UXS1, GCC2-AS1, DDX18, ENSG00000226856, DBI, C2orf76, PTPN4, TMEM185B, ENSG00000200708, CCNT2, ENSG00000224043, MCM6, DARS1-AS1, LINC02631, AC092620.2, ZEB2-AS1,
ENSG00000275372, ENSG00000273537, ENSG00000277444, ENSG00000289474, LYPD6B, MMADHC, MMADHC-DT, ARL5A, BAZ2B, RBMS1, PSMD14, SCN3A, CSRNP3, ENSG00000224490, SCN1A, ENSG00000236107, NOSTRIN, BBS5, ENSG00000251569, SP3, LINC01305, CHN1, HOXD11, HNRNPA3, AC079305.3,
MIR4444-1, NFE2L2, FKBP7, CWC22, AC093639.2, ZSWIM2, OSGEPL1, OSGEPL1-AS1, MFSD6, STAT1, STAT4, DNAH7, HECW2, FTCDNL1, C2orf69, LOC101927687, CLK1, NIF3L1, PPIL3, NDUFB3, HYCC2, TMEM237, FAM117B, NDUFS1, EEF1B2,
CMKLR2, ZDBF2, PLEKHM3, RPE, KANSL1L, AC006994.2, CPS1, PECR, TMEM169, SMARCAL1, ENSG00000235042, ARPC2, PNKD, CTDSP1, AC021016.3, CYP27A1, FEV, ANKZF1, ATG9A, GMPPA, AC053503.5, LOC105373888, ENSG00000290000, EPHA4, PAX3,
CCDC140, CT75, MRPL44, CUL3, ENSG00000230385, PDE6D, EIF4E2, TIGD1, MIR5001, PPFIA1P1, USP40, UGT1A6, AC114812.2, TRPM8, AC097713.1, AGAP1, GBX2-AS1, COPS8, COPS8-DT, UBE2F, UBE2F-SCLY, HES6, CAPN10, CAPN10-DT, HDLBP,
SEPTIN2, CPXM1, PCED1A, VPS16, PTPRA, CDC25B, ENSG00000274949, PRND, TMEM230, PCNA, PLCB4, MKKS, ESF1, NDUFAF5, RRBP1, OVOL2, AL160411.1, DTD1-AS1, INSM1, RALGAPA2, GINS1, FRG1BP, ENSG00000289875, BCL2L1, TTLL9,
KIF3B, ENSG00000287850, ASXL1, NOL4L, XPOTP1, TP53INP2, NCOA6, EDEM2, UQCC1, SPAG4, ENSG00000289373, AL109614.1, TTI1, RPRD1B, AL359555.1, TOP1, SYS1, SYS1-DBNDD2, TNNC2, SNX21, SLC12A5, ENSG00000215452, LOC100131496, AL031666.3, SULF2,
RNF114, PTPN1, ADNP-AS1, NFATC2, SALL4, TSHZ2, ENSG00000236352, BCAS1, PFDN4, ENSG00000268858, MYT1, PCMTD2, USP25, RNU6-113P, NCAM2, D21S2088E, ENSG00000279534, JAM2, ENSG00000232855, MAP3K7CL, TIAM1, ATP5PO, AP000317.1, CBR3, CBR3-AS1,
HLCS, AF129408.1, GET1, C2CD2, SLC37A1, NDUFV3, PDXK, CFAP410, AP001062.2, CECR2, PEX26, AC016027.1, ENSG00000288683, PPIL2, PPM1F, AP000355.1, KIAA1671, TFIP11, TFIP11-DT, ENSG00000223704, CCDC117, AC000035.1, EIF4ENIF1, AL096701.4, Z95114.4,
MYH9, MYH9-DT, TRIOBP, GCAT, ENSG00000289292, DESI1, XRCC6, LOC101927344, POLDIP3, Z93241.1, RNU12, PACSIN2, TTLL12, SAMM50, SYCE3, RPL23AP82, TRNT1, SETMAR, LOC124906209, SETD5, THUMPD3-AS1, VGLL4, AC090948.3, THRB, ENSG00000228791,
TOP2B, ENSG00000213872, LRRC3B, PDCD6IP, PDCD6IP-DT, NBPF21P, WDR48, SCN11A, SLC25A38, RPL14, TRAK1, SS18L2, NKTR, GASK1A, TCAIM, AC104187.1, LIMD1, CCDC12, CCDC51, TMA7, IP6K2, NICN1, ENSG00000283189, DAG1, GNAI2,
GLYCTK, SELENOK, ENSG00000289063, AC137936.1, ABHD6, PDHB, CADPS, MAGI1, MIR1284, PPP4R2, ROBO1, CADM2, CHMP2B, CGGBP1, C3orf38, ICE2P2, ARL13B, PROS1, NSUN3, DHFR2, CPOX, COL8A1, TBC1D23, AC129803.1, SENP7,
PCNP, AC079382.2, SLC9C1, RMP64, NEPRO-AS1, BOC, ATP6V1A, NAA50, AC108693.2, GRAMD1C, AC026341.1, GAP43, POGLUT1, ADPRH, ENSG00000272967, SEMA5B, LOC105374088, MIR6825, HMGB3P14, MSL2, CLSTN2, RASA2, ATR, DIPK2A, PLSCR2,
PFN2, AC117386.2, SERP1, MBNL1, RAP2B, AC117394.2, ENSG00000289885, ENSG00000242151, MME, ENSG00000174930, KCNAB1, SSR3, PTX3, IQCJ-SCHIP1, ENSG00000206120, MECOM, ENSG00000288895, LINC00578, PIK3CA-DT, GNB4, RPL29P34, ACTL6A, USP13, ENSG00000276074, MCCC1,
MAP6D1, PARL, RPSAP31, ENSG00000283765, EIF2B5, ENSG00000272721, POLR2H, VPS8, C3orf70, MAP3K13, DNAJB11, TBCCD1, LPP, OPA1, EEF1A1P23, DLG1, DLG1-AS1, RUBCN, NEUID, NELFA, NICOL1, AL121750.1, TMEM128, ENSG00000289032, STX18-IT1,
CRMP1, JAKMIP1-DT, MRFAP1L1, CPZ, ENSG00000287778, LINC01097, CPEB2, CPEB2-DT, DHX15, CCDC149, SLC34A2, ENSG00000286321, AC097480.1, NWD2, LOC105374409, KLF3, CHRNA9, AC108050.1, PHOX2B, PHOX2B-AS1, BEND4, GNPDA2, COMMD8, LOC107986277, CNGA1,
NIPAL1, OCIAD1, PDGFRA, NMU, CRACD, IGFBP7, AC111197.1, AC105390.1, MIR548AG1, ADGRL3, ENSG00000289308, RNU2-40P, MTHFD2L, AC093677.2, SDAD1, NUP54, ENSG00000286074, ANXA3, SEC31A, THAP9, THAP9-AS1, PLAC8, NKX6-1, MAPK10, PTPN13,
AFF1, SCPPPQ1, SPP1, ABCG2, AC107067.1, PYURF, PIGY, PIGY-DT, HERC3, LOC105377329, BMPR1B, UNC5C, ENSG00000271474, AC108515.1, ADH5, LOC100507053, ADH6, SLC39A8, ENSG00000248161, NFKB1, CXXC4-AS1, GSTCD, INTS12, PAPSS1, GAR1,
GAR1-DT, EGF, LARP7, NDST4, NDST3, CCNA2, AFG2A, ANKRD50, INTU, AC108052.1, NDUFB4P9, SCOC, ENSG00000196951, TBC1D9, ENSG00000273472, GUSBP5, SLC10A7, ENSG00000288998, LINC02507, FBXW7, MIR4453HG, MIR4453, ENSG00000231841, CTSO, TLL1,
ENSG00000198948, FBXO8, CEP44, AC116616.1, GPM6A, AC019193.3, ING2-DT, ENSG00000271538, ENSG00000254233, ACSL1, LRP2BP, SORBS2, FRG1, FRG1-DT, MRPL36, AC027343.1, ENSG00000249486, CCT5, ATPSCKMT, CMBL, MARCHF6-DT, MARCHF6, DAP, DAP-DT, GOLPH3,
ENSG00000272086, TARS1, ENSG00000249572, RAI14, SPEF2, RPL37, AC008875.1, ENSG00000251131, TMEM267, AC114956.3, C5orf34, AC114956.1, PELO-AS1, ARL15, ENSG00000288957, AC034238.2, PDE4D-AS1, SMIM15, ENSG00000251279, KIF2A, ENSG00000288643, ENSG00000229666, SLC30A5, TNPO1, ENSG00000247993,
FAM169A, AGGF1, ZBED3, ZBED3-AS1, PDE8B, HOMER1, ENSG00000251675, FAM151B, FAM151B-DT, XRCC4, TMEM167A, VCAN, ENSG00000245526, CETN3, ARRDC3, ENSG00000278905, GPR150, PCSK1, CAST, LNPEP, AC009126.1, RIOK2, AC008883.3, LINC01846, CHD1,
LOC100289230, PAM, RN7SKP122, PJA2, APC, MCC, TRIM36, ARL14EPL, DTWD2, AC114284.1, LOX, ZNF474, ENSG00000247311, PHAX, LYRM7, RAD50, JADE2, CXCL14, SLC25A48, AC034206.1, SMAD5, ENSG00000275646, CXXC5, CXXC5-AS1, CYSTM1,
ANKHD1, ANKHD1-DT, ANKHD1-EIF4EBP3, HARS2, HARS1, PCDHB5, AC005592.1, PRELID2, RBM27, RBM27-POU4F3, ENSG00000250407, JAKMIP2, CSNK1A1, PPARGC1B, HMGXB3, TIGD6, RPS14, ZNF300, GM2A, GLRA1, LARP1, FAXDC2, ENSG00000279204, ENSG00000249738, C1QTNF2,
LOC102546299, TENM2, AC011389.2, DUSP1, MIR8056, LINC01484, NSG2, MIR4281, LINC01574, FAM193B, ENSG00000272459, ZNF354A, ENSG00000274813, ZNF879, CANX, RNF130, LINC00847, HEIH, ZFP62, ENSG00000250900, AC008443.4, ENSG00000230438, LINC01011, LINC02525, PSMG4,
RPP40, LYRM4-AS1, AL031123.2, SYCP2L, NEDD9, JARID2, ENSG00000287626, ATXN1, ENSG00000229931, KIF13A, CDKAL1, AL133268.4, H3C1, H4C1, H2BC5, ENSG00000289117, H2AC7, ENSG00000282988, H2BC7, H1-3, H2BC10, ENSG00000290789, H4C8, ENSG00000289447, ABT1,
ZNF322, H2AC11, ENSG00000290032, MIR3143, H3C10, H2AC15, H4C13, H2BC17, H2AC17, ENSG00000289467, ENSG00000290051, SCAND3, ENSG00000287279, ENSG00000225173, AL645939.4, AL645939.5, POLR1H, POLR1HASP, ENSG00000278773, PPP1R18, TUBB, IER3, HCG27, AL662844.4, HLA-DQB2,
CUTA, STK38, MTCH1, RNF8, CCDC167, ZFAND3, ZFAND3-DT, GLO1, ENSG00000231276, FOXP4-AS1, BYSL, MED20, ENSG00000288721, UBR2, BICRAL, KLHDC3, MEA1, MRPL2, KLC4, XPO5, POLH, VEGFA, HSP90AB1, AARS2, SUPT3H,
AL356421.2, MCM3, GSTA4, RN7SK, AL033384.2, RNU6-411P, MTO1, CD109, CD109-AS1, LOC105377858, LCA5, AL391840.3, BCKDHB, DOP1A, PGM3, RWDD2A, CEP162, MMS22L, FAXC, COQ3, BEND3, SNX3, ENSG00000286562, ENSG00000287044, AL390208.1,
AMD1, TUBE1, FAM229B, MARCKS, KPNA5, GPRC6A, CEP85L, ASF1A, FABP7, SMPDL3A, NKAIN2, RNF217, TPD52L1, LOC100287856, ARHGAP18, AKAP7, ENPP1, SLC18B1, HBS1L, AHI1, AHI1-DT, MTFR2, BCLAF1, LOC124901408, MAP7,
IFNGR1, NHSL1, ENSG00000236822, HIVEP2, ENSG00000232618, FUCA2, UTRN, UST, PPIL4, NUP43, ULBP1, RNU6-813P, IPCEF1, AL355297.3, TMEM181, EZR, LINC02901, AGPAT4, LOC124901457, ENSG00000112541, SFT2D1, LOC100289495, AL606970.5, ENSG00000226445, FAM20C,
LOC107986760, GNA12, AC072054.1, WIPI2, ENSG00000290091, AC092171.4, ACTB, FAM220A, SMIM10L3, ZNF853, ENSG00000290835, MIOS, ENSG00000272894, ENSG00000283117, VWDE, TAS2R2, C7orf78, ARL4A, ENSG00000271253, DGKB, ANKMY2, BZW2, TSPAN13, ITGB8, AC002480.2,
IGF2BP3, ENSG00000289109, SPMIP4, ENSG00000290106, ENSG00000289053, CBX3, HNRNPA2B1, SNX10, LINC02981, ENSG00000253552, ENSG00000277553, ENSG00000227014, MIR548N, AC009531.1, RALA, AC004837.4, PSMA2, MRPL32, ENSG00000256646, RNU6-575P, COA1, MRPS24, URGCP, POLM, ENSG00000224547,
TNS3, AC004830.2, ENSG00000223475, MRPS17, GUSB, TPST1, GTF2IRD1, GTF2I, TMEM120A, RNU6-863P, HSPB1, CDK6-AS1, SLC25A13, ZSCAN25, ZKSCAN1, TAF6, CNPY4, ZCWPW1, MEPCE, AGFG2, MOSPD3, PRKRIP1, CBLL1, LAMB1, PNPLA8,
DOCK4, IFRD1, SAMTOR, FOXP2, LINC01392, WNT2, ING3, ENSG00000225795, ATP6V1F, FLNC-AS1, KCP, AC084864.1, UBE2H, KLHDC10, CALD1, AGBL3, AC078842.2, AC083880.1, MKRN1, BRAF, CASP2, ENSG00000231840, RNY3, ZNF786, ZNF398,
ZNF425, RN7SL521P, ZNF212, ZNF783, CDK5, SLC4A2, ABCF2, ABCF2-H2BK1, SMARCD3, LINC01003, ENSG00000289473, ENSG00000289622, AC022784.2, TNKS, MIR3926-1, MIR3926-2, FGF20, ZDHHC2, SLC7A2, POLR3D, MIR320A, RHOBTB2, TNFRSF10A, TNFRSF10A-DT, CHMP7,
NEFM, AF106564.1, AC107373.2, EBF2, ADRA1A, ELP3, AC025871.2, KIF13B, ENSG00000253346, MAK16, ADAM9, TM2D2, ANK1, AC027702.1, AC103724.3, PLAT, SLC20A2, THAP1, ENSG00000286837, SPIDR, ENSG00000253330, MCM4, PRKDC, SNAI2, ENSG00000288761,
AC064807.4, AC064807.3, ATP6V1H, TCEA1, ENSG00000270980, CA8, ENSG00000251396, RAB2A, AC068389.1, CLVS1, ASPH, MIR4470, MIR124-2HG, AC084082.1, RRS1, RRS1-DT, C8orf34, C8orf34-AS1, SULF1, SLCO5A1, SLCO5A1-AS1, ENSG00000250979, UBE2W, ENSG00000258677, ENSG00000286113,
LY96, PEX2, ENSG00000288756, LINC01607, ENSG00000276418, PAG1, LINC02235, PARAIL, CALB1, RPL30, ENSG00000288752, AC016877.3, OSR2, COX6C, AC105328.1, PABPC1, ENSG00000202360, RRM2B, ENSG00000246263, KLF10, LOC101927245, AZIN1, ENSG00000289653, FZD6, ENSG00000253477,
OXR1, AP000428.2, ANGPT1, CSMD3, AC055788.1, MED30, ENPP2, DEPTOR, ENSG00000245330, AC037486.1, AC068228.3, TYW2, TRIB1, ENSG00000253438, MYC, ZFAT, ENSG00000181135, ADCK5, RN7SL395P, ZNF16, KANK1, RPL12P25, CDC37L1, CDC37L1-DT, PTPRD,
LURAP1L-AS1, FREM1, TTC39B, RPS6, ACER2, SLC24A2, AL158077.2, DMRTA1, C9orf72, TOPORS, TZMP1, ENSG00000288684, APTX, SMU1, UBE2R2, UBAP2, UBAP1, CREB3, TLN1, MIR6853, MIR4540, ENSG00000236156, FAM74A3, PABIR1, APBA1,
ZFAND5, ENSG00000288865, LOC101927234, CEP78, ENSG00000289440, UBQLN1, UBQLN1-AS1, LINC02872, SPIN1, LOC124902204, NXNL2, SECISBP2, AL355607.1, ENSG00000229694, NINJ1, PCAT7, ENSG00000238251, AL133477.3, ENSG00000159712, TBC1D2, PGAP4, PALM2AKAP2, RNU6-1039P, PAPPA, LHX6,
AC006450.1, ZER1, TBC1D13, ENSG00000204055, ENSG00000236658, PRRC2B, TTF1, AL445645.1, GTF3C5, LOC105376306, CACFD1, RNU6ATAC, SNHG7, RABL6, SAPCD2, MAN1B1, MAN1B1-DT, GRIN1, SSNA1, ANAPC2, SNORA48B, NLGN4X, MID1, CXorf58, APOO,
POLA1, MAGEB2, MID1IP1, AF241728.2, ENSG00000289122, NDP, FUNDC1, ENSG00000215286, USP11, ARAF, SLC38A5, SLC35A2, PIM2, MAGED1, KDM5C, RPSAP62, SMC1A, RIBC1, ZMYM3, NHSL2, PIN4, CITED1, ENSG00000278421, FTX, ENSG00000277922,
LPAR4, SH3BGRL, HMGN5, CHM, KLHL4, ENSG00000289479, ENSG00000281566, CSTF2, GPRASP3, BEX3, TSC22D3, NXT2, AMOT, RPL39, CUL4B, MCTS1, STAG2, ENSG00000225046, SMIM10L2A, FHL1, Z96074.1, FGF13, LINC00632, SLITRK4, EOLA2,
EOLA2-DT, ENSG00000063587, ZFY, TMSB4Y, ENSG00000290853, ENSG00000241859, MTND2P28, MTND1P23, MTCO1P12, LINC01409, ENSG00000291215, SAMD11, ISG15, AL645608.1, UBE2J2, MXRA8, MRPL20, VWA1, LINC01770, SSU72, SSU72-AS1, FNDC10, ENSG00000286989, GNB1, CFAP74,
PRKCZ-DT, AL590822.1, MORN1, RER1, AL139246.5, PRDM16-DT, ARHGEF16, MEGF6, TPRG1L, AL513320.1, WRAP73, ENSG00000289893, KCNAB2, NPHP4, CAMTA1, ENSG00000270330, ENSG00000227634, MIR34AHG, LNCTAM34A, LINC02606, PIK3CD, CTNNBIP1, TMEM274P, KIF1B, AL139424.3
